Organism: Caenorhabditis elegans
Source: WormBase anatomy annotations

Genes expressed here (5):
- egl-18 (Putative transcription factor egl-18): WBPaper00004833
- ceh-21 (Homeobox protein ceh-21): WBPaper00040986
- hcp-3 (Histone H3-like centromeric protein hcp-3): uncertain, WBPaper00005281
- elt-6 (Transcription factor elt-6): WBPaper00004833
- zip-8 (bZIP transcription factor 8): WBPaper00040986

Structure: ABarappaaa
embryonic cell
Identifier: WBbt:0006440
Parent terms: is a embryonic cell
